GO term: prostaglandin-D synthase activity
Species: Mus musculus
Database: Gene Ontology annotations
Description: Catalysis of the reaction: prostaglandin H(2) = prostaglandin D(2).
Identifier: GO:0004667
Parent terms: is a intramolecular oxidoreductase activity
Aspect: molecular function
Evidence codes: EXP inferred from experiment; IDA direct assay; IEA electronic annotation; IMP mutant phenotype; ISO sequence orthology; ISS sequence or structural similarity; TAS traceable author statement

Genes annotated directly (3):
- Ptgds (prostaglandin D2 synthase (brain)): enables, IDA PMID:17715133; IDA (part of cyclooxygenase pathway) PMID:17715133; EXP PMID:19546224; IEA; 2 more
- Ptges (prostaglandin E synthase): enables, IDA PMID:11795891; TAS PMID:12021206; ISO
- Hpgds (hematopoietic prostaglandin D synthase): enables, IDA PMID:10824118; IMP PMID:17715133; IEA; ISO
